lung ciliated cell differentiation
Homo sapiens, Gene Ontology annotations

The process in which a relatively unspecialized cell acquires specialized features of a lung ciliated cell. A lung ciliated cell is a specialized lung epithelial cell that contains cilia for moving substances released from lung secretory cells.

Identifier: GO:0061141
Parent terms: is a lung epithelial cell differentiation; is a multi-ciliated epithelial cell differentiation
Aspect: biological process
Evidence codes: IEA electronic annotation; ISS sequence or structural similarity

Genes annotated directly (1):
- NFIB (nuclear factor I B): involved in, ISS; IEA
